# Methadyl Acetate Action Pathway

Organism: Mus musculus
Source: PathWhiz, Enrichment Map gene sets
Note: members projected from human orthologs

Genes (25):
- Adra1a (adrenergic receptor, alpha 1a)
- Atp1a1 (ATPase, Na+/K+ transporting, alpha 1 polypeptide)
- Atp1a2 (ATPase, Na+/K+ transporting, alpha 2 polypeptide)
- Atp1a3 (ATPase, Na+/K+ transporting, alpha 3 polypeptide)
- Atp1b1 (ATPase, Na+/K+ transporting, beta 1 polypeptide)
- Atp1b2 (ATPase, Na+/K+ transporting, beta 2 polypeptide)
- Atp1b3 (ATPase, Na+/K+ transporting, beta 3 polypeptide)
- Cacna1a (calcium channel, voltage-dependent, P/Q type, alpha 1A subunit)
- Cacna2d2 (calcium channel, voltage-dependent, alpha 2/delta subunit 2)
- Cacnb1 (calcium channel, voltage-dependent, beta 1 subunit)
- Chrna4 (cholinergic receptor, nicotinic, alpha polypeptide 4)
- Chrnb2 (cholinergic receptor nicotinic beta 2 subunit)
- Drd1 (dopamine receptor D1)
- Grin1 (glutamate receptor, ionotropic, NMDA1 (zeta 1))
- Grin2a (glutamate receptor, ionotropic, NMDA2A (epsilon 1))
- Htr1a (5-hydroxytryptamine (serotonin) receptor 1A)
- Kcnd2 (potassium voltage-gated channel, Shal-related family, member 2)
- Oprm1 (opioid receptor, mu 1)
- Pcsk2 (proprotein convertase subtilisin/kexin type 2)
- Pomc (pro-opiomelanocortin-alpha)
- Scn10a (sodium channel, voltage-gated, type X, alpha)
- Scn1b (sodium channel, voltage-gated, type I, beta)
- Slc6a2 (solute carrier family 6 (neurotransmitter transporter, noradrenalin), member 2)
- Slc6a3 (solute carrier family 6 (neurotransmitter transporter, dopamine), member 3)
- Slc6a4 (solute carrier family 6 (neurotransmitter transporter, serotonin), member 4)

Identifier: PW000655
